GO term: DNA replication factor A complex
Species: Sus scrofa
Database: Gene Ontology annotations
Description: A conserved heterotrimeric complex that binds nonspecifically to single-stranded DNA and is required for multiple processes in eukaryotic DNA metabolism, including DNA replication, DNA repair, and recombination. In all eukaryotic organisms examined the complex is composed of subunits of approximately 70, 30, and 14 kDa.
Identifier: GO:0005662
Synonyms: replication protein A; RPA
Parent terms: is a nuclear protein-containing complex; part of nuclear replisome
Aspect: cellular component
Evidence codes: IBA biological aspect of ancestor; IEA electronic annotation

Genes annotated directly (3):
- RPA1 (replication protein A1): part of, IBA; IEA
- RPA2 (replication protein A2): part of, IBA
- RPA3 (replication protein A3): part of, IBA; IEA

Genes annotated directly: colocalizes with, IEA (6):
- BCAS2 (BCAS2 pre-mRNA processing factor)
- HELB (DNA helicase B)
- PRPF19 (pre-mRNA processing factor 19)
- SMARCAL1 (SWI/SNF related, matrix associated, actin dependent regulator of chromatin, subfamily a like 1)
- TONSL (tonsoku like, DNA repair protein)
- XPA (XPA, DNA damage recognition and repair factor)
